Gene class: Stomach - Mitotic cells (Stomach) (cell type enriched in tissue)
Species: Homo sapiens
Database: Human Protein Atlas

Genes (430):
LIG1 DCAF13 SNRNP25 FANCA SPDL1 PSRC1 DTL CDCA2 AURKA RAN C1QBP FANCI NDC80 FANCB RRM1 CENPX DNA2 STIL KIF23 NUP62CL HMMR KIF2C MRPL39 ZNF695 METTL13
CKAP2 SNRPG BUB1B PIGR NEK2 MAZ DEPDC1B TRIM59 PDE11A RCC1 TFDP1 HMGB2 OIP5 STT3A MTHFS UQCC2 TUBG1 TUBB UBE2S PAK6 TYMS DBR1 FIGNL1 DDIAS CDCA3
RMI2 METTL2A WRAP53 GINS3 PSMD14 PLK4 RDM1 RUVBL2 BRI3BP CDC20 FAM81A NDC1 RHNO1 KREMEN2 PRIM1 MGME1 ATAD3A BRCA1 MRPL52 XRCC2 MKI67 LSM3 PIF1 C4orf46 MRPL17
INIP POLA2 NUDT15 KIF20A CHEK1 MCM6 TRIP13 KIF18A KNOP1 MAGEF1 POLQ HABP2 DAZAP1 WDR90 SNRPF PLK1 HELLS RFWD3 BORA POLR3K APOBEC3B SGO2 MCM3 WDR77 PAICS
FANCG LMNB2 CCNA2 CKAP5 PIMREG KIF15 UHRF1 RNFT2 TIMELESS DTYMK DBF4 ZW10 UBE2T E2F7 SAMD5 AUNIP HEATR3 LMNB1 ASF1B IQGAP3 MSH2 CLSPN SMC4 TUBA1B BRCC3
MTHFD1 NPM3 EFCAB11 DNMT1 NEIL3 KIF20B RPA3 FANCM TMPO TARBP2 NUF2 NFXL1 UMPS CENPW LEO1 RAD18 E2F8 LARS2 GGCT RANBP1 KIFC1 RAD54L TICRR RFC5 SKA1
IL17RB CGREF1 CHEK2 FANCC CENPM GGH ZNF367 CDCA8 E2F1 NUSAP1 TROAP INCENP PPIA RTKN2 SNRPD1 PIGU ACP3 TOPBP1 FBXO5 RFC4 COQ2 NUP37 CSTF3 CENPU ESPL1
H2AZ1 MAD2L1 PHB1 TTK GINS4 HROB POLE2 DMBX1 CENPL DDOST AARS2 PLA2G3 TIPIN RNF26 KNL1 CENPH PARS2 ZWINT DPAGT1 ZNF488 EZH2 CLN6 CPSF3 MRPS11 GPSM2
PTTG1 TRAIP CCNI2 TK1 UBE2C CENPI TACC3 RNASEH2A CCDC18 CALR KDELR3 AGMAT RECQL4 PBK ASPM ZNF724 RIBC2 DNMT3B SPAG5 EIF5A FANCD2 FIRRM DNPH1 SGO1 FAM110A
PCNA ABCB6 TOP2A WDR62 MIS18A MCM7 GAS2L3 TIMM23 CDC25A TMEM106C MCM5 FEN1 ZWILCH MCM4 NME1 CDK1 POC1A ERAL1 KIF24 STMN1 AGRN NCAPG2 SUV39H1 RUMY2 CHTF18
HMBS BRIP1 BIRC5 FARSA BUB1 DEPDC1 NCAPH COMMD4 SAPCD2 TCF19 RCC2 JPT2 CIP2A CDC6 TERT TOMM22 CHAF1A PAQR4 GTSE1 ARHGAP11A SMC2 CHAF1B CCDC34 ESCO2 ALG3
THOC3 SHCBP1 OSTC CENPK CDKN3 ALG1 PLEKHS1 RUMY3 TMEM177 MTRES1 CENPO BCL2L12 E2F2 QNG1 PCLAF DHFR PSME2 H2AX FOXM1 MTCH2 TFB1M POLD1 SLC12A8 CENPN F12
PYCR3 CDCA5 WDR76 CENPA MCM2 YWHAE MCM10 DDX41 ANLN ARHGAP19 KIF14 VARS1 PDIA4 HMGB3 MRPS28 EME1 CCNF CEP55 RAD51AP1 TP53 PARPBP SPC25 NCAPD3 C5orf34 CDCA7
TDP1 NCAPG PKMYT1 CCNB2 INTS7 KNTC1 RPN2 EIPR1 RNPEP GINS1 TRUB2 EXO1 NUDT1 SKA3 CCNE2 DSN1 CCDC150 TOMM40 NSD2 CDT1 ATAD5 RARS1 SRBD1 ORC6 MRPS16
PRR11 MYCBP AURKB TEDC2 RDH11 KIF22 CKS2 PDSS1 NIF3L1 LRRC45 CCNB1 SPA17 NCAPD2 TPX2 MRPL37 MRPL48 PFAS ECT2 RFC3 HJURP SPC24 NT5DC4 CENPS CKS1B TBC1D31
GPR19 MELK WDR12 RACGAP1 MYBL2 SPMIP11 ERCC6L ELP6 DYNC2I2 MYB TONSL KIF18B KIF4A LRR1 PKM ARHGAP11B CDCA4 DLGAP5 PRORP POP7 CDC25C RRM2 BRCA2 TIMM21 NUP210
KPNA2 POLR3B RUMY4 DNAJC9 ISOC2 MTFR2 RAD51 ORC1 WDHD1 PCSK9 PRC1 C21orf58 SASS6 SLC25A11 GINS2 CKAP2L SPATA33 GSTCD FAM111B MMS22L DARS2 CENPF RUMY1 CENPE CDC45
CDC7 GLE1 PSMA3 KIF11 IRAK1
